Set: gls2
Organism: Homo sapiens
Source: Harmonizome dataset GeneRIF Biological Term Annotations
Set type: biological term
Association: gene-biological term associations from literature-supported statements describing functions of genes
Measurement: association by literature curation
glutaminase 2 (liver, mitochondrial). The protein encoded by this gene is a mitochondrial phosphate-activated glutaminase that catalyzes the hydrolysis of glutamine to stoichiometric amounts of glutamate and ammonia. Originally thought to be liver-specific, this protein has been found in other tissues as well. Alternative splicing results in multiple transcript variants that encode different isoforms. [provided by RefSeq, Jul 2013] (NCBI Entrez Gene Database, 27165)

Genes (5):
GLS, GLS2, MYC, TP53, TP63
